Organism: Schizosaccharomyces pombe
Source: PomBase single-locus phenotype annotations

Genes whose perturbation gives this phenotype (19):
- tor2 (TORC1 serine/threonine protein kinase Tor2): tor2+ (wild_type, Overexpression, Flow cytometry data) PMID:17046992
- pas1 (cyclin Pas1): pas1delta (deletion, Flow cytometry data) PMID:16115814
- fkh2 (DNA-binding forkhead transcription factor Fkh2): fkh2delta (deletion, Flow cytometry data) PMID:18059475
- cek1 (serine/threonine protein kinase Cek1): cek1delta (deletion, Flow cytometry data) PMID:26776736
- atf21 (Atf-CREB family transcription factor Atf21): atf21delta (deletion, Flow cytometry data) PMID:8824587
- fkh1 (FKBP-type peptidyl-prolyl cis-trans isomerase Fkh1): fkh1delta (deletion, Flow cytometry data) PMID:11335722
- pmk1 (MAP kinase Pmk1): pmk1delta (deletion, Flow cytometry data) PMID:9135147
- wis4 (MAP kinase kinase kinase Wis4): wis4delta (deletion, Flow cytometry data) PMID:9450957
- srw1 (substrate-specific mitotic G1 APC coactivator Srw1/Ste9): srw1+ (wild_type, Knockdown, microscopy) PMID:21389117
- wsp1 (actin assembly factor): wsp1-318 (amino_acid_mutation, Not assayed or wild type, Flow cytometry data) PMID:19366728
- end4 (clathrin adaptor End4): end4-507 (amino_acid_mutation, Not assayed or wild type, Flow cytometry data) PMID:19366728
- fhl1 (DNA-binding forkhead transcription factor for ribosomal proteins Fhl1): fhl1delta (deletion, Flow cytometry data) PMID:18059475
- pcf2 (CAF assembly factor complex subunit B Pcf2): pcf2delta (deletion, Flow cytometry data) PMID:18761674
- mei4 (DNA-binding forkhead transcription factor, meiotic Mei4): mei4delta (deletion, Flow cytometry data) PMID:18059475
- ste11 (DNA-binding transcription factor Ste11): ste11-promoter(deltaFLEX1) (partial_nucleotide_deletion, Not assayed or wild type, Flow cytometry data) PMID:18059475; aff1-312 (unknown, Not assayed or wild type, cell growth assay) PMID:3185514
- fnx1 (vacuolar amino acid transmembrane transporter Fnx1): fnx1delta (deletion, Flow cytometry data) PMID:9710608
- pcf1 (histone H3-H4 chaperone, CAF assembly factor (CAF-1) complex subunit A Pcf1): pcf1delta (deletion, Flow cytometry data) PMID:18761674
- rcd1 (CCR4-NOT complex subunit Rcd1): rcd1delta (deletion, Flow cytometry data) PMID:9447985
- mcs4 (response regulator Mcs4): mcs4delta (deletion, Flow cytometry data) PMID:9450957

Phenotype: normal cell cycle arrest in mitotic G1 phase during nitrogen starvation
A cellular process phenotype in which progression through the mitotic cell cycle is arrested normally in G1 phase when the cell is subject to nitrogen starvation.
Identifier: FYPO:0001000
Synonyms: mitotic G1 phase arrest during nitrogen starvation; normal cell cycle arrest in mitotic G1 phase during nitrogen depletion; normal cell cycle arrest in mitotic G1 phase during nitrogen deprivation; normal mitotic cell cycle arrest in G1 phase during nitrogen starvation
Parent terms: is a decreased cell cycle arrest in mitotic G1 phase in response to nitrogen starvation; is a normally arrested mitotic cell cycle progression
